Organism: Homo sapiens
Source: Harmonizome dataset HMDB Metabolites of Enzymes
Set type: metabolite
Association: protein-metabolite associations by manual literature curation
Measurement: association by literature curation

Genes (77):
- APOA5 (apolipoprotein A5)
- PLTP (phospholipid transfer protein)
- PITPNM3 (PITPNM family member 3)
- PITPNM2 (phosphatidylinositol transfer protein membrane associated 2)
- PLD1 (phospholipase D1)
- PEBP1 (phosphatidylethanolamine binding protein 1)
- LPCAT3 (lysophosphatidylcholine acyltransferase 3)
- SCGB1A1 (secretoglobin family 1A member 1)
- PTDSS1 (phosphatidylserine synthase 1)
- LRAT (lecithin retinol acyltransferase)
- LYPLA2 (lysophospholipase 2)
- SGMS1 (sphingomyelin synthase 1)
- PLA2G4F (phospholipase A2 group IVF)
- PLSCR2 (phospholipid scramblase 2)
- CEPT1 (choline/ethanolamine phosphotransferase 1)
- PLD6 (phospholipase D family member 6)
- PLA2G5 (phospholipase A2 group V)
- SGMS2 (sphingomyelin synthase 2)
- BDH1 (3-hydroxybutyrate dehydrogenase 1)
- ATP8B1 (ATPase phospholipid transporting 8B1)
- PLA2G1B (phospholipase A2 group IB)
- PEMT (phosphatidylethanolamine N-methyltransferase)
- PLSCR1 (phospholipid scramblase 1)
- ATP11C (ATPase phospholipid transporting 11C (ATP11C blood group))
- MOGAT2 (monoacylglycerol O-acyltransferase 2)
- ATP8A1 (ATPase phospholipid transporting 8A1)
- ABCB4 (ATP binding cassette subfamily B member 4)
- PLA2G2A (phospholipase A2 group IIA)
- PLSCR4 (phospholipid scramblase 4)
- PITPNM1 (phosphatidylinositol transfer protein membrane associated 1)
- LCAT (lecithin-cholesterol acyltransferase)
- PLA2G2D (phospholipase A2 group IID)
- PLA2G4A (phospholipase A2 group IVA)
- PEBP4 (phosphatidylethanolamine binding protein 4)
- PLA2G4C (phospholipase A2 group IVC)
- PLCD3 (phospholipase C delta 3)
- LYPLA1 (lysophospholipase 1)
- PLA2G3 (phospholipase A2 group III)
- ATP10B (ATPase phospholipid transporting 10B (putative))
- PITPNA (phosphatidylinositol transfer protein alpha)
- PLA2G6 (phospholipase A2 group VI)
- PLA2G4B (phospholipase A2 group IVB)
- PLA2G12A (phospholipase A2 group XIIA)
- PNPLA6 (patatin like domain 6, lysophospholipase)
- PLA2G10 (phospholipase A2 group X)
- PLSCR3 (phospholipid scramblase 3)
- ATP10D (ATPase phospholipid transporting 10D (putative))
- ATP11B (ATPase phospholipid transporting 11B (putative))
- PLB1 (phospholipase B1)
- PLA2G4E (phospholipase A2 group IVE)
- LPCAT1 (lysophosphatidylcholine acyltransferase 1)
- ATP8B3 (ATPase phospholipid transporting 8B3)
- PLA2G12B (phospholipase A2 group XIIB)
- CHKA (choline kinase alpha)
- ATP10A (ATPase phospholipid transporting 10A (putative))
- PLD4 (phospholipase D family member 4)
- PCYT1B (phosphate cytidylyltransferase 1B, choline)
- PLA2G2E (phospholipase A2 group IIE)
- PLA2G2C (phospholipase A2 group IIC)
- PLD2 (phospholipase D2)
- ARFGAP1 (ARF GTPase activating protein 1)
- ATP9A (ATPase phospholipid transporting 9A)
- CHPT1 (choline phosphotransferase 1)
- PLA2G2F (phospholipase A2 group IIF)
- PCTP (phosphatidylcholine transfer protein)
- PLA2G15 (phospholipase A2 group XV)
- ATP8A2 (ATPase phospholipid transporting 8A2)
- PLD3 (phospholipase D family member 3)
- PITPNB (phosphatidylinositol transfer protein beta)
- CLC (Charcot-Leyden crystal galectin)
- PCYT1A (phosphate cytidylyltransferase 1A, choline)
- LPCAT2 (lysophosphatidylcholine acyltransferase 2)
- PLA2G4D (phospholipase A2 group IVD)
- ATP8B4 (ATPase phospholipid transporting 8B4 (putative))
- ATP8B2 (ATPase phospholipid transporting 8B2)
- PLSCR5 (phospholipid scramblase family member 5)
- ATP11A (ATPase phospholipid transporting 11A)

Gene list: PC(18:4(6Z,9Z,12Z,15Z)/22:0)
Link: http://www.hmdb.ca/metabolites/HMDB08249
